Gene list: transmembrane receptor protein serine/threonine kinase signaling pathway (GO:0007178)
Species: Drosophila melanogaster
Database: FlyEnrichr library GO Biological Process 2018
Set type: genes annotated to a Gene Ontology biological process

Genes (26):
- shn (schnurri)
- hiw (highwire)
- botv (brother of tout-velu)
- Smurf (SMAD specific E3 ubiquitin protein ligase)
- tkv (thickveins)
- Mad (Mothers against dpp)
- gbb (glass bottom boat)
- dally (division abnormally delayed)
- dpp (decapentaplegic)
- wit (wishful thinking)
- sog (short gastrulation)
- Med (Medea)
- babo (baboon)
- opa (odd paired)
- pnr (pannier)
- bun (bunched)
- sax (saxophone)
- daw (dawdle)
- put (punt)
- mav (maverick)
- Cdc42 (Cell division cycle 42)
- l(2)gl (lethal (2) giant larvae)
- ex (expanded)
- brk (brinker)
- scw (screw)
- Mer (Merlin)
